Pathway: RNA polymerase II transcription initiation pathway
Species: Rattus norvegicus
Database: Rat Genome Database Pathway Ontology annotations
Description: RNA polymerase II and a set of general and specific transcription factors assemble as a large pre-initiation complex which undergoes a series of transformations before transcription proceeds. Promoter recognition and subsequent initiation of transcription are dependent upon the presence of these transcription factors. Activators and repressors impact upon transcription at these early stages.
Identifier: PW:0001274
Parent terms: part of RNA polymerase II transcription pathway
Evidence codes: ISO sequence orthology

Genes annotated directly (58):
- Atxn7 (ataxin 7): ISO PMID:22426530
- Atxn7l3 (ataxin 7-like 3): ISO PMID:22426530
- Ccnh (cyclin H): ISO PMID:21592869
- Cdk7 (cyclin-dependent kinase 7): ISO PMID:21592869
- Dr1 (down-regulator of transcription 1): ISO PMID:22426530
- Eny2 (ENY2, transcription and export complex 2 subunit): ISO PMID:22426530
- Ercc2 (ERCC excision repair 2, TFIIH core complex helicase subunit): ISO PMID:21592869
- Ercc3 (ERCC excision repair 3, TFIIH core complex helicase subunit): ISO PMID:21592869
- Ercc5 (ERCC excision repair 5, endonuclease): ISO PMID:21592869
- Gtf2a1 (general transcription factor 2A subunit 1): ISO PMID:24120742
- Gtf2a2 (general transcription factor 2A subunit 2): ISO PMID:24120742
- Gtf2b (general transcription factor IIB): ISO PMID:24120742
- Gtf2e1 (general transcription factor IIE subunit 1): ISO PMID:24120742
- Gtf2e2 (general transcription factor IIE subunit 2): ISO PMID:24120742
- Gtf2f1 (general transcription factor IIF subunit 1): ISO PMID:24120742
- Gtf2f2 (general transcription factor IIF subunit 2): ISO PMID:24120742
- Gtf2h1 (general transcription factor IIH subunit 1): ISO PMID:21592869
- Gtf2h2 (general transcription factor IIH subunit 2): ISO PMID:21592869
- Gtf2h3 (general transcription factor IIH subunit 3): ISO PMID:21592869
- Gtf2h4 (general transcription factor 2H subunit 4): ISO PMID:21592869
- Gtf2h5 (general transcription factor IIH subunit 5): ISO PMID:21592869
- Hcfc2 (host cell factor C2): ISO PMID:22426530
- Kat14 (lysine acetyltransferase 14): ISO PMID:22426530
- Kat2a (lysine acetyltransferase 2A): ISO PMID:22426530
- Kat2b (lysine acetyltransferase 2B): ISO PMID:22426530
- Mbip (MAP3K12 binding inhibitory protein 1): ISO PMID:22426530
- Mnat1 (MNAT1 component of CDK activating kinase): ISO PMID:21592869
- Pole3 (DNA polymerase epsilon 3, accessory subunit): ISO PMID:22426530
- Sgf29 (SAGA complex associated factor 29): ISO PMID:22426530
- Supt20h (SPT20 homolog, SAGA complex component): ISO PMID:22426530
- Supt3h (SPT3 homolog, SAGA and STAGA complex component): ISO PMID:22426530
- Supt7l (SPT7 like, STAGA complex subunit gamma): ISO PMID:22426530
- Tada1 (transcriptional adaptor 1): ISO PMID:22426530
- Tada2a (transcriptional adaptor 2A): ISO PMID:22426530
- Tada2b (transcriptional adaptor 2B): ISO PMID:22426530
- Tada3 (transcriptional adaptor 3): ISO PMID:22426530
- Taf1 (TATA-box binding protein associated factor 1): ISO PMID:23146842
- Taf10 (TATA-box binding protein associated factor 10): ISO PMID:22426530; ISO PMID:23146842
- Taf11 (TATA-box binding protein associated factor 11): ISO PMID:23146842
- Taf12 (TATA-box binding protein associated factor 12): ISO PMID:22426530; ISO PMID:23146842
- Taf13 (TATA-box binding protein associated factor 13): ISO PMID:23146842
- Taf15 (TATA-box binding protein associated factor 15): ISO PMID:23146842
- Taf2 (TATA-box binding protein associated factor 2): ISO PMID:23146842
- Taf3 (TATA-box binding protein associated factor 3): ISO PMID:23146842
- Taf4 (TATA-box binding protein associated factor 4): ISO PMID:23146842
- Taf5 (TATA-box binding protein associated factor 5): ISO PMID:23146842
- Taf5l1 (TATA-box binding protein associated factor 5 like 1): ISO PMID:22426530
- Taf6 (TATA-box binding protein associated factor 6): ISO PMID:23146842
- Taf6l (TATA-box binding protein associated factor 6 like): ISO PMID:22426530
- Taf7 (TATA-box binding protein associated factor 7): ISO PMID:23146842
- Taf8 (TATA-box binding protein associated factor 8): ISO PMID:23146842
- Taf9 (TATA-box binding protein associated factor 9): ISO PMID:22426530; ISO PMID:23146842
- Tbp (TATA box binding protein): ISO PMID:23146842; ISO PMID:24120742
- Trrap (transformation/transcription domain-associated protein): ISO PMID:22426530
- Usp22 (ubiquitin specific peptidase 22): ISO PMID:22426530
- Wdr5 (WD repeat domain 5): ISO PMID:22426530
- Yeats2 (YEATS domain containing 2): ISO PMID:22426530
- Zzz3 (zinc finger, ZZ-type containing 3): ISO PMID:22426530
